Organism: Homo sapiens
Source: miEAA, miRPathDB GO Cellular component mature

microRNAs (23):
- hsa-miR-519d-3p
- hsa-miR-3162-3p
- hsa-miR-4468
- hsa-miR-142-3p
- hsa-miR-519b-3p
- hsa-miR-103a-3p
- hsa-miR-193b-3p
- hsa-miR-205-5p
- hsa-miR-130b-3p
- hsa-miR-519c-3p
- hsa-miR-149-5p
- hsa-miR-195-5p
- hsa-miR-20a-5p
- hsa-miR-21-5p
- hsa-miR-17-5p
- hsa-miR-192-5p
- hsa-miR-215-5p
- hsa-miR-15b-5p
- hsa-miR-378a-3p
- hsa-miR-15a-5p
- hsa-miR-106b-5p
- hsa-miR-519a-3p
- hsa-miR-20b-5p

microRNA set: microtubule organizing center
